mitochondrial complex V (ATP synthase) deficiency nuclear type 1
Xenopus tropicalis, Alliance of Genome Resources disease annotations

A mitochondrial complex V (ATP synthase) deficiency that has material basis in mutation in the ATPAF2 gene on chromosome 17p11.

Identifier: DOID:0050768
Synonyms: ATPAF2-related condition; MC5DN1; mitochondrial complex V (ATP synthase) deficiency, ATPAF2 type
Parent terms: is a mitochondrial complex V (ATP synthase) deficiency
Evidence codes: IEA electronic annotation

Associated genes (1):
- atpaf2 (ATP synthase mitochondrial F1 complex assembly factor 2): implicated via orthology, IEA based on ATP12 (Sce), ATPAF2 (Hsa)
